histone locus body (GO:0035363)
Homo sapiens, miEAA, GO Annotations indirect mature

microRNAs (53):
hsa-miR-218-5p, hsa-miR-4668-5p, hsa-miR-6785-5p, hsa-miR-6516-5p, hsa-miR-3614-5p, hsa-miR-4441, hsa-miR-4722-5p, hsa-miR-4739, hsa-miR-149-3p, hsa-miR-3065-5p, hsa-miR-1247-3p, hsa-miR-6500-3p, hsa-miR-6511a-5p, hsa-miR-7-1-3p, hsa-miR-7706, hsa-miR-3612, hsa-miR-1321, hsa-miR-6808-5p, hsa-miR-4768-3p, hsa-miR-940, hsa-miR-6134, hsa-miR-650, hsa-miR-4327, hsa-miR-6877-5p, hsa-miR-5004-5p,
hsa-miR-6883-5p, hsa-miR-6733-5p, hsa-miR-6754-5p, hsa-miR-6499-3p, hsa-miR-1910-3p, hsa-miR-6893-5p, hsa-miR-769-3p, hsa-miR-665, hsa-miR-611, hsa-miR-26b-5p, hsa-miR-3153, hsa-miR-3131, hsa-miR-455-3p, hsa-miR-4270, hsa-miR-34b-3p, hsa-miR-186-5p, hsa-miR-4649-3p, hsa-miR-6807-5p, hsa-miR-1827, hsa-miR-4728-5p, hsa-miR-6739-5p, hsa-miR-7-2-3p, hsa-miR-541-3p, hsa-miR-4756-5p, hsa-miR-27a-5p,
hsa-miR-654-5p, hsa-miR-7160-5p, hsa-miR-124-3p
